# Craniosynostosis-facial dysmorphism-brachydactyly syndrome

Organism: Homo sapiens
Source: Orphanet rare diseases and associated genes

Associated genes (1):
- TCF12 (transcription factor 12): disease-causing germline mutation(s), PMID:23354436

Identifier: ORPHA:672979
Parent terms: is a Syndromic craniosynostosis
